# RMD(WBbt:0005400)

Organism: Caenorhabditis elegans
Source: WormEnrichr library Anatomic Associations WormBase 2018
Set type: genes associated with an anatomical structure

Genes (39):
acc-1 ace-3 ace-4 add-1 ast-1 cam-1 cank-26 casy-1 cho-1 csk-1 dop-6 efn-2 egl-4 glr-1 glr-2 goa-1 grk-2 lgc-55 lim-4 magi-1 mgl-1 mpz-1 msi-1 nkat-1 pxf-1
qui-1 rig-1 rig-5 rig-6 ser-1 src-1 tax-6 unc-17 unc-36 unc-42 unc-46 unc-7 vem-1 wrk-1
